Organism: Homo sapiens
Source: Enrichr library Rummagene transcription factors
Set type: gene sets mined from supplementary tables of open-access papers
Resource: https://rummagene.com/

Genes (157):
GPR176 MARCKS FHL1 PCDHB12 SNAPC1 MYLK CYP1B1 DLGAP4 CALD1 LIPA ITGAV RASAL2 ATP6V1D YPEL5 TRIO ATP2A3 HERPUD2 FOSL2 PCDHB11 CCSER2 CCN1 ABRAXAS1 TMEM184B RABAC1 AMOTL2
CAMSAP2 HOMER3 CTAGE1 LHFPL6 CLIC4 ANO10 CTAGE4 TRAM2 NCSTN LOXL2 PDLIM7 P3H2 PTTG1IP GLS PURB DIP2C ITGB1 PIN4 FKBP9 YIPF5 UTRN IQGAP3 ACTN1 TAPBP CCDC92
SST DEGS1 SEC31A MACF1 FUT4 FERMT2 ATP6V1E1 ACAD8 CLIP4 MYL6 RHOC ZMYND8 ZFP36L1 SPTAN1 ZNF281 KANK2 ETV2 STK38 PRICKLE2 ZNRD2 EXT1 TAGLN ATOSB MIA2 ATP1A2
TP53INP2 RGS7BP ITSN1 IL6ST CTAGE9 MYL9 HIF1A BMPR2 TAX1BP1 MFGE8 P4HA2 KCND2 LAMB2 ADCY9 CNN3 DUSP3 DST TMEM127 MRAS DHCR24 MAGED2 ANK2 NUAK1 PPP2R3A COL4A1
LPP NCS1 PPIL1 SGCE PXDC1 GNG12 TPM1 ROR1 LRP12 NMT2 ARF4 CYTH3 NABP1 PDGFC CTAGE15 RNF11 CHST3 RALGPS2 CENPF ZFAND3 GSTM5 QSOX1 TBC1D2 RBMS1 NAV1
PLXND1 DPP3 NAGK LAMC1 BBS1 TMED9 ANLN MAPKAPK2 PLK2 CTAGE6 GALNT10 GRAMD2B MAP7D1 RNF19A CTAGE8 NDST1 COL5A1 CREB3 MYH9 CCN2 CD59 AKAP8 FNDC3B GSTM1 SLC30A1
OPTN HYI HSD17B8 TIMP2 AGRN KIRREL1 RHOA

Gene set: PMC3807112-srep03041-s6.xls-SP1-Gene Symbol SP1
Study: PMC3807112
